abnormal heart left ventricle outflow tract morphology
Mus musculus (genes given as human orthologs), Harmonizome dataset MPO Gene-Phenotype Associations

any structural anomaly of the anterosuperior fibrous portion of the left ventricle that connects to the ascending aorta (Mammalian Phenotype Ontology, MP_0010429)

Link: http://www.informatics.jax.org/searches/Phat.cgi?id=MP:0010429
Set type: phenotype
Association: gene-phenotype associations from phenotyping studies of knockout mice
Measurement: association by various assays depending on phenotype

Genes (40):
ACKR3, ADAM17, ADAM19, CXCR4, DCTN5, EFNA1, EFNB2, EGFR, ELN, FOXC1, GATA4, GATA5, GJA1, HBEGF, HEY2, HOXA1, HOXA3, HRAS, HSPG2, IDUA, INVS, KL, KLF3, MGP, MUS81,
MYH10, NFATC1, NKX2-5, NOS3, NTF3, NTRK3, PHC1, PLCE1, PRDM1, SOS1, SPP1, TAB1, TGFB2, WRN, ZFPM2
